Organism: Homo sapiens
Source: miRecords validated targets

Validated targets (2):
- AKT2 (AKT serine/threonine kinase 2): PMID 20409325
- NFATC2 (nuclear factor of activated T cells 2): PMID 19286996

microRNA: hsa-miR-184
